Organism: Homo sapiens
Source: miEAA, miRBase Seed family mature

microRNAs (1):
- hsa-miR-503-5p

microRNA set: AGCAGCG
